# Glucagon-type Ligand Receptors R-HSA-420092

Organism: Homo sapiens
Source: Enrichr library Reactome 2022
Set type: genes taking part in a curated pathway
Resource: https://reactome.org/download-data

Genes (33):
GLP1R, GNG5, SCTR, GNAS, GNGT1, GNB2, GNG13, GNB1, ADCYAP1R1, GIPR, GNB5, GNB4, CPAMD8, GNG8, GNG2, CYSLTR2, GHRHR, C1QTNF1, GNG3, GCG, GNG11, GLP2R, ADCYAP1, GNG4, VIPR1,
VIPR2, GHRH, GNG12, GNG7, GNG10, SCT, GNGT2, GNB3
